Organism: Mus musculus
Source: Gene Ontology annotations
Aspect: biological process
Evidence codes: IBA biological aspect of ancestor; IDA direct assay; IEA electronic annotation; ISO sequence orthology; ISS sequence or structural similarity

Genes annotated directly (9):
- Calcoco1 (calcium binding and coiled coil domain 1): involved in, IDA PMID:14690606
- Carm1 (coactivator-associated arginine methyltransferase 1): involved in, IDA PMID:14690606
- Esr1 (estrogen receptor 1 (alpha)): involved in, ISS; ISO
- Esr2 (estrogen receptor 2 (beta)): involved in, ISO
- Gper1 (G protein-coupled estrogen receptor 1): involved in, ISS; ISO; IEA
- Med1 (mediator complex subunit 1): involved in, ISS; IEA; ISO
- Nr3c1 (nuclear receptor subfamily 3, group C, member 1): involved in, IBA
- Nr3c2 (nuclear receptor subfamily 3, group C, member 2): involved in, IBA
- Pgr (progesterone receptor): involved in, IBA

Genes annotated directly: involved in, IEA (14):
- Abhd2 (abhydrolase domain containing 2)
- Esrra (estrogen related receptor, alpha)
- Esrrb (estrogen related receptor, beta)
- Esrrg (estrogen-related receptor gamma)
- Or51e2 (olfactory receptor family 51 subfamily E member 2)
- Paqr7 (progestin and adipoQ receptor family member VII)
- Paqr8 (progestin and adipoQ receptor family member VIII)
- Pde3a (phosphodiesterase 3A, cGMP inhibited)
- Ppara (peroxisome proliferator activated receptor alpha)
- Rxra (retinoid X receptor alpha)
- Rxrb (retinoid X receptor beta)
- Rxrg (retinoid X receptor gamma)
- Ube3a (ubiquitin protein ligase E3A)
- Vdr (vitamin D (1,25-dihydroxyvitamin D3) receptor)

Further genes annotated to more specific terms (42):
- AA986860 (expressed sequence AA986860)
- Ahr (aryl-hydrocarbon receptor)
- Ar (androgen receptor)
- Ccdc62 (coiled-coil domain containing 62)
- Cst11 (cystatin 11)
- Daxx (Fas death domain-associated protein)
- Ddx17 (DEAD box helicase 17)
- Ddx5 (DEAD box helicase 5)
- Dnaja1 (DnaJ heat shock protein family (Hsp40) member A1)
- Errfi1 (ERBB receptor feedback inhibitor 1)
- Fkbp4 (FK506 binding protein 4)
- Hdac2 (histone deacetylase 2)
- Jak2 (Janus kinase 2)
- Kdm3a (lysine (K)-specific demethylase 3A)
- Kdm4c (lysine (K)-specific demethylase 4C)
- Klf9 (Kruppel-like transcription factor 9)
- Ncoa1 (nuclear receptor coactivator 1)
- Nedd4 (neural precursor cell expressed, developmentally down-regulated 4)
- Nkx3-1 (NK3 homeobox 1)
- Padi2 (peptidyl arginine deiminase, type II)
- Park7 (Parkinson disease (autosomal recessive, early onset) 7)
- Phb1 (prohibitin 1)
- Pias2 (protein inhibitor of activated STAT 2)
- Pou4f2 (POU domain, class 4, transcription factor 2)
- Ppargc1b (peroxisome proliferative activated receptor, gamma, coactivator 1 beta)
- Psmc3ip (proteasome (prosome, macropain) 26S subunit, ATPase 3, interacting protein)
- Ptges3 (prostaglandin E synthase 3)
- Rbfox2 (RNA binding protein, fox-1 homolog (C. elegans) 2)
- Rhoa (ras homolog family member A)
- Rwdd1 (RWD domain containing 1)
- Safb (scaffold attachment factor B)
- Scgb2a2 (secretoglobin, family 2A, member 2)
- Src (src proto-oncogene, non-receptor tyrosine kinase)
- Taf7 (TATA-box binding protein associated factor 7)
- Tmf1 (TATA element modulatory factor 1)
- Trerf1 (transcriptional regulating factor 1)
- Trip4 (thyroid hormone receptor interactor 4)
- Ubr5 (ubiquitin protein ligase E3 component n-recognin 5)
- Wbp2 (WW domain binding protein 2)
- Ywhah (tyrosine 3-monooxygenase/tryptophan 5-monooxygenase activation protein, eta polypeptide)
- Zdhhc7 (zinc finger, DHHC domain containing 7)
- Zmiz1 (zinc finger, MIZ-type containing 1)

GO term: nuclear receptor-mediated steroid hormone signaling pathway
A nuclear receptor-mediated signaling pathway initiated by a steroid binding to an intracellular receptor of the nuclear receptor protein family, and ending with regulation of a downstream cellular process, e.g. transcription.
Identifier: GO:0030518
Synonyms: intracellular steroid hormone receptor signaling pathway
Parent terms: is a steroid hormone receptor signaling pathway; is a nuclear receptor-mediated signaling pathway
Child terms with annotated genes: estrogen receptor signaling pathway (19); androgen receptor signaling pathway (21); nuclear receptor-mediated corticosteroid signaling pathway (6); progesterone receptor signaling pathway (14)
